# developmental and epileptic encephalopathy 75

Organism: Rattus norvegicus
Source: Alliance of Genome Resources disease annotations
Evidence codes: IEA electronic annotation

A developmental and epileptic encephalopathy characterized by onset in the first months of life of severe refractory seizures, multifocal spikes and hypsarrhythmia on EEG, severely impaired intellectual development with inability to walk, absent speech, and hypotonia with axial hyperreflexia that has material basis in homozygous or compound heterozygous mutation in the PARS2 gene on chromosome 1p32.3.

Associated genes (1):
- Pars2 (prolyl-tRNA synthetase 2, mitochondrial): implicated via orthology, IEA based on PARS2 (Hsa)

Identifier: DOID:0112211
Synonyms: DEE75; early infantile epileptic encephalopathy 75; EIEE75; PARS2-RELATED CONDITION
Parent terms: is a early infantile epileptic encephalopathy; is a autosomal recessive disease; is a developmental and epileptic encephalopathy
